INDIGO
Homo sapiens, Probes & Drugs

Targets (4):
- ALDH1A1 (aldehyde dehydrogenase 1 family member A1): biochemical pActivity 4.8
- RECQL (RecQ like helicase): biochemical pActivity 4.45
- TDP1 (tyrosyl-DNA phosphodiesterase 1): biochemical pActivity 5.2
- HSD17B10 (hydroxysteroid 17-beta dehydrogenase 10): biochemical pActivity 4.5
